Phenotype: Hyperactivity
Species: Homo sapiens
Database: Human Phenotype Ontology gene annotations
Description: Hyperactivity is a condition characterized by constant and unusually high levels of activity, even in situations where it is deemed inappropriate.
Identifier: HP:0000752
Synonyms: Hyperactive behavior; Hyperactive behaviour; Hyperkinetic disorder; More active than typical
Parent terms: is a Disinhibition
Child terms with annotated genes: Attention deficit hyperactivity disorder (448)
Further genes annotated only to more specific terms: 373

Genes with this phenotype in their diseases (232):
- AASS: Hyperlysinemia (ORPHA:2203, occasional); hyperlysinemia (OMIM:238700, 2/2)
- ABCD1: X-linked cerebral adrenoleukodystrophy (ORPHA:139396, occasional)
- ACY1: aminoacylase 1 deficiency (OMIM:609924)
- ADAT3: intellectual disability-strabismus syndrome (OMIM:615286, very rare); Intellectual disability-strabismus syndrome (ORPHA:363528, occasional)
- ADNP: ADNP-related multiple congenital anomalies - intellectual disability - autism spectrum disorder (OMIM:615873)
- ADSL: adenylosuccinate lyase deficiency (OMIM:103050)
- AFF2: FRAXE intellectual disability (ORPHA:100973, frequent); FRAXE intellectual disability (OMIM:309548)
- AGO1: neurodevelopmental disorder with language delay and behavioral abnormalities, with or without seizures (OMIM:620292, 1/1)
- AHDC1: AHDC1-related intellectual disability - obstructive sleep apnea - mild dysmorphism syndrome (OMIM:615829, 1/1)
- ALDH5A1: succinic semialdehyde dehydrogenase deficiency (OMIM:271980)
- ALG14: (OMIM:619031, 2/2)
- ANK3: intellectual developmental disorder, autosomal recessive 37 (OMIM:615493); ANK3-related intellectual disability-sleep disturbance syndrome (ORPHA:356996, frequent)
- AP1G1: Usmani-Riazuddin syndrome, autosomal dominant (OMIM:619467, 3/8)
- AP2M1: Epilepsy with myoclonic-atonic seizures (ORPHA:1942, frequent)
- APC2: intellectual developmental disorder, autosomal recessive 74 (OMIM:617169, 2/2)
- AQP4: megalencephalic leukoencephalopathy with subcortical cysts 4, remitting (OMIM:620448, 2/2)
- ARG1: arginase deficiency (OMIM:207800)
- ARID1A: intellectual disability, autosomal dominant 14 (OMIM:614607, 1/1); Coffin-Siris syndrome (ORPHA:1465, occasional)
- ARID1B: Coffin-Siris syndrome (ORPHA:1465, occasional)
- ARID2: Coffin-Siris syndrome 6 (OMIM:617808, 1/1); Coffin-Siris syndrome (ORPHA:1465, occasional)
- ARPC4: developmental delay, language impairment, and ocular abnormalities (OMIM:620141, 1/7)
- ARX (aristaless related homeobox): Early infantile developmental and epileptic encephalopathy (ORPHA:1934, occasional)
- ASH1L: intellectual developmental disorder, autosomal dominant 52 (OMIM:617796, 2/6)
- ASPM: microcephaly 5, primary, autosomal recessive (OMIM:608716, 7/20)
- ATP10A: Angelman syndrome due to imprinting defect in 15q11-q13 (ORPHA:411515, occasional)
- ATP1A1: hypomagnesemia, seizures, and impaired intellectual development 2 (OMIM:618314, 1/3)
- ATP6V0A1 (ATPase H+ transporting V0 subunit a1): developmental and epileptic encephalopathy 104 (OMIM:619970, 1/2)
- ATP9A: neurodevelopmental disorder with poor growth and behavioral abnormalities (OMIM:620242, 1/3)
- ATR: Seckel syndrome 1 (OMIM:210600)
- ATRX: intellectual disability-hypotonic facies syndrome, X-linked, 1 (OMIM:309580)
- AUTS2: Autism spectrum disorder due to AUTS2 deficiency (ORPHA:352490, occasional); autism spectrum disorder due to AUTS2 deficiency (OMIM:615834, 4/23)
- BAIAP2: developmental and epileptic encephalopathy 120 (OMIM:621468, 1/6)
- BBS2: Bardet-Biedl syndrome 2 (OMIM:615981, 2/2)
- BCAP31: Severe motor and intellectual disabilities-sensorineural deafness-dystonia syndrome (ORPHA:369939, occasional)
- BCKDK: branched-chain keto acid dehydrogenase kinase deficiency (OMIM:614923, 5/21)
- BSCL2: severe neurodegenerative syndrome with lipodystrophy (OMIM:615924); Progressive encephalopathy-severe neurodegeneration-lipodystrophy syndrome (ORPHA:363400, occasional)
- CACNA1A: Lennox-Gastaut syndrome (ORPHA:2382, frequent)
- CACNA1E (calcium voltage-gated channel subunit alpha1 E): Early infantile developmental and epileptic encephalopathy (ORPHA:1934, occasional)
- CAMTA1: cerebellar dysfunction with variable cognitive and behavioral abnormalities (OMIM:614756)
- CASK: Early infantile developmental and epileptic encephalopathy (ORPHA:1934, occasional)
- CC2D1A: intellectual developmental disorder, autosomal recessive 3 (OMIM:608443, 1/1)
- CCBE1: Hennekam lymphangiectasia-lymphedema syndrome 1 (OMIM:235510)
- CDK10: Al Kaissi syndrome (OMIM:617694, 2/9)
- CDKL5: Early infantile developmental and epileptic encephalopathy (ORPHA:1934, occasional)
- CHD2: Lennox-Gastaut syndrome (ORPHA:2382, frequent); Epilepsy with myoclonic-atonic seizures (ORPHA:1942, frequent)
- CHKA: neurodevelopmental disorder with microcephaly, movement abnormalities, and seizures (OMIM:620023, 1/6)
- CIC: intellectual developmental disorder, autosomal dominant 45 (OMIM:617600, 1/5)
- CLCN3: neurodevelopmental disorder with hypotonia and brain abnormalities (OMIM:619512, 1/9)
- CLCN4: CLCN4-related X-linked intellectual disability syndrome (ORPHA:485350, occasional)
- CNKSR2: intellectual developmental disorder, X-linked, syndromic, Houge type (OMIM:301008, 6/7)
- CNTNAP2: cortical dysplasia-focal epilepsy syndrome (OMIM:610042); CNTNAP2-related developmental and epileptic encephalopathy (ORPHA:163681, occasional)
- CREBBP: Rubinstein-Taybi syndrome due to 16p13.3 microdeletion (ORPHA:353281, occasional); Rubinstein-Taybi syndrome due to CREBBP mutations (OMIM:180849); Rubinstein-Taybi syndrome due to CREBBP mutations (ORPHA:353277, occasional)
- CUL3: neurodevelopmental disorder with or without autism or seizures (OMIM:619239, 1/3)
- CUL4B: intellectual developmental disorder, X-linked, syndromic, Cabezas type (OMIM:300354); X-linked intellectual disability, Cabezas type (ORPHA:85293, very frequent)
- CUX2: Lennox-Gastaut syndrome (ORPHA:2382, frequent)
- DDX3X: X-linked intellectual disability-hypotonia-movement disorder syndrome (ORPHA:457260, frequent); intellectual disability, X-linked 102 (OMIM:300958, occasional)
- DENND5A: developmental and epileptic encephalopathy, 49 (OMIM:617281, 1/3)
- DHCR7: Smith-Lemli-Opitz syndrome (OMIM:270400)
- DMPK: Congenital-onset Steinert myotonic dystrophy (ORPHA:589821, occasional)
- DMXL2: Early infantile developmental and epileptic encephalopathy (ORPHA:1934, occasional)
- DNAJC21: bone marrow failure syndrome 3 (OMIM:617052, very rare)
- DNM1 (dynamin 1): Lennox-Gastaut syndrome (ORPHA:2382, frequent)
- DPF2: Coffin-Siris syndrome (ORPHA:1465, occasional); Coffin-Siris syndrome 7 (OMIM:618027, 1/8)
- DPP6: intellectual developmental disorder, autosomal dominant 33 (OMIM:616311, 1/6)
- DPYD: dihydropyrimidine dehydrogenase deficiency (OMIM:274270)
- DPYS: dihydropyrimidinuria (OMIM:222748, 1/1)
- DRD4: attention deficit-hyperactivity disorder (OMIM:143465)
- DRD5 (dopamine receptor D5): attention deficit-hyperactivity disorder (OMIM:143465)
- DYM (dymeclin): Dyggve-Melchior-Clausen disease (ORPHA:239, occasional)
- DYRK1A: DYRK1A-related intellectual disability syndrome (OMIM:614104, 2/3)
- EBP: MEND syndrome (ORPHA:401973, occasional); MEND syndrome (OMIM:300960)
- EP300: Rubinstein-Taybi syndrome due to EP300 haploinsufficiency (OMIM:613684, 2/3); Rubinstein-Taybi syndrome due to EP300 haploinsufficiency (ORPHA:353284, occasional); Rubinstein-Taybi syndrome due to CREBBP mutations (OMIM:180849)
- FAM177A1: neurodevelopmental disorder with white matter abnormalities and gait disturbance (OMIM:621152, 5/5)
- FBXO11: intellectual developmental disorder with dysmorphic facies and behavioral abnormalities (OMIM:618089, 3/10)
- FLCN: Potocki-Lupski syndrome (OMIM:610883)
- FMR1: fragile X syndrome (OMIM:300624, 9/13)
- FOXP2: 7q31 microdeletion syndrome (ORPHA:251061, occasional)
- FRMPD4: intellectual developmental disorder, X-linked 104 (OMIM:300983, 3/7)
- FZR1: developmental and epileptic encephalopathy 109 (OMIM:620145, 1/3)
- GABRB3: Lennox-Gastaut syndrome (ORPHA:2382, frequent); developmental and epileptic encephalopathy, 43 (OMIM:617113)
- GAMT: Guanidinoacetate methyltransferase deficiency (ORPHA:382, occasional)
- GATAD2B: Severe intellectual disability-poor language-strabismus-grimacing face-long fingers syndrome (ORPHA:363686, frequent); severe intellectual disability-poor language-strabismus-grimacing face-long fingers syndrome (OMIM:615074, occasional)
- GCSH: multiple mitochondrial dysfunctions syndrome 7 (OMIM:620423, 3/3)
- GLDC: glycine encephalopathy 1 (OMIM:605899)
- GLRA2: intellectual developmental disorder, X-linked, syndromic, Pilorge type (OMIM:301076, 1/2)
- GNAO1: Early infantile developmental and epileptic encephalopathy (ORPHA:1934, occasional)
- GNB5: language delay and attention deficit-hyperactivity disorder/cognitive impairment with or without cardiac arrhythmia (OMIM:617182, 4/4)
- GNS: mucopolysaccharidosis type 3D (OMIM:252940, 2/3)
- GON4L: Li-Takada-Miyake syndrome (OMIM:621212, 1/1)
- GRIA1: intellectual developmental disorder, autosomal dominant 67 (OMIM:619927, 1/4)
- GRIN1: Early infantile developmental and epileptic encephalopathy (ORPHA:1934, occasional)
- GRIN2A: Landau-Kleffner syndrome (ORPHA:98818, occasional)
- GRM7: Early infantile developmental and epileptic encephalopathy (ORPHA:1934, occasional)
- H3-3A: Bryant-Li-Bhoj neurodevelopmental syndrome 1 (OMIM:619720, 1/32)
- HAL: Histidinemia (ORPHA:2157, very rare)
- HDAC4: 2q37 microdeletion syndrome (OMIM:600430)
- HERC2: developmental delay with autism spectrum disorder and gait instability (OMIM:615516)
- HGSNAT: mucopolysaccharidosis type 3C (OMIM:252930)
- HIVEP2: intellectual developmental disorder, autosomal dominant 43 (OMIM:616977, 3/9)
- HTT: Juvenile Huntington disease (ORPHA:248111, frequent)
- HUWE1: intellectual developmental disorder, X-linked, syndromic, Turner type (OMIM:309590, 4/16)
- IFNG: Tuberous sclerosis complex (ORPHA:805, frequent)
- IGF1: Growth delay due to insulin-like growth factor type 1 deficiency (ORPHA:73272, very frequent); growth delay due to insulin-like growth factor type 1 deficiency (OMIM:608747, 1/1)
- IL1RAPL1: intellectual developmental disorder, X-linked 21 (OMIM:300143)
- INPP5E (inositol polyphosphate-5-phosphatase E): MORM syndrome (ORPHA:75858, frequent); Joubert syndrome 1 (OMIM:213300)
- JKAMP (JNK1/MAPK8 associated membrane protein): neurodevelopmental disorder with seizures and impaired intellectual and language development (OMIM:621533, 4/4)
- KANSL1: Koolen-de Vries syndrome (OMIM:610443)
- KCNA1: Early infantile developmental and epileptic encephalopathy (ORPHA:1934, occasional)
- KCNC2: developmental and epileptic encephalopathy 103 (OMIM:619913, 1/8)
- KCNK9: Birk-Barel syndrome (ORPHA:166108, frequent)
- KDM5C: intellectual developmental disorder, X-linked, syndromic, Claes-Jensen type (OMIM:300534, 3/3)
- KDM6B: neurodevelopmental disorder with coarse facies and mild distal skeletal abnormalities (OMIM:618505, 1/12)
- KIF15: 21q22.11q22.12 microdeletion syndrome (ORPHA:261323, occasional)
- KLHL20: neurodevelopmental disorder with early-onset seizures, facial dysmorphism, and behavioral abnormalities (OMIM:621390, 9/12)
- KMT2A: Wiedemann-Steiner syndrome (ORPHA:319182, frequent); Wiedemann-Steiner syndrome (OMIM:605130, 2/11)
- KRAS: oculoectodermal syndrome (OMIM:600268)
- LGI1: Early infantile developmental and epileptic encephalopathy (ORPHA:1934, occasional)
- LNPK: neurodevelopmental disorder with epilepsy and hypoplasia of the corpus callosum (OMIM:618090, 2/3)
- MANBA: beta-mannosidosis (OMIM:248510, 1/1)
- MAPK10: Lennox-Gastaut syndrome (ORPHA:2382, frequent)
- MAU2: Cornelia de Lange syndrome 7 (OMIM:621570, 2/2)
- MBD5: 2q23.1 microdeletion syndrome (ORPHA:228402, frequent)
- MDGA2: developmental and epileptic encephalopathy 122 (OMIM:621608, 1/1)
- MECP2: X-linked intellectual disability-psychosis-macroorchidism syndrome (ORPHA:3077, very frequent)
- MED12: intellectual developmental disorder, X-linked, syndromic, Lujan-Fryns type (OMIM:309520)
- MED13L: Developmental delay-facial dysmorphism syndrome due to MED13L deficiency (ORPHA:369891, occasional)
- MICU1: proximal myopathy with extrapyramidal signs (OMIM:615673, 2/13)
- MID2 (midline 2): intellectual developmental disorder, X-linked 101 (OMIM:300928, 6/6)
- MMADHC: Homocystinuria-megaloblastic anemia cblD type (OMIM:620952, 1/1)
- MSL2: Karayol-Borroto-Haghshenas neurodevelopmental syndrome (OMIM:620985, 1/1)
- MTOR: Macrocephaly-intellectual disability-neurodevelopmental disorder-small thorax syndrome (ORPHA:457485, occasional)
- NAGLU (N-acetyl-alpha-glucosaminidase): mucopolysaccharidosis type 3B (OMIM:252920)
- NAV3: neurodevelopmental disorder with poor or absent speech, dysmorphic facies, and behavioral abnormalities (OMIM:621182, 3/8)
- NBN: Nijmegen breakage syndrome (OMIM:251260)
- NEUROD2: Early infantile developmental and epileptic encephalopathy (ORPHA:1934, occasional)
- NEXMIF: X-linked intellectual disability, Cantagrel type (OMIM:300912, 5/8); Epilepsy with myoclonic-atonic seizures (ORPHA:1942, frequent)
- NFIX: 19p13.3 microduplication syndrome (ORPHA:447980, occasional)
- NKX2-1 (NK2 homeobox 1): Brain-lung-thyroid syndrome (ORPHA:209905, very rare)
- NSD2 (nuclear receptor binding SET domain protein 2): Rauch-Steindl syndrome (OMIM:619695, 1/1)
- NSDHL: CK syndrome (ORPHA:251383, frequent); CK syndrome (OMIM:300831)
- NTNG2: neurodevelopmental disorder with behavioral abnormalities, absent speech, and hypotonia (OMIM:618718, 7/16)
- NTRK1: hereditary sensory and autonomic neuropathy type 4 (OMIM:256800, frequent); Hereditary sensory and autonomic neuropathy type 4 (ORPHA:642, occasional)
- OCA2: Angelman syndrome due to maternal 15q11q13 deletion (ORPHA:98794, frequent)
- OPHN1: intellectual developmental disorder, X-linked, syndromic, Billuart type (OMIM:300486)
- PAH: phenylketonuria (OMIM:261600); Maternal phenylketonuria syndrome (ORPHA:2209, occasional)
- PAK3: intellectual developmental disorder, X-linked 30 (OMIM:300558, 1/5)
- PANK2: pantothenate kinase-associated neurodegeneration (OMIM:234200, 4/14)
- PCDH19: PCDH19 clustering epilepsy (ORPHA:714652, occasional)
- PDCD6IP: microcephaly 29, primary, autosomal recessive (OMIM:620047, 2/2)
- PDE4D: acrodysostosis 2 with or without hormone resistance (OMIM:614613)
- PIDD1: intellectual developmental disorder, autosomal recessive 75, with neuropsychiatric features and variant lissencephaly (OMIM:619827, 2/12)
- PIGP (phosphatidylinositol glycan anchor biosynthesis class P): Early infantile developmental and epileptic encephalopathy (ORPHA:1934, occasional)
- PIGQ: Early infantile developmental and epileptic encephalopathy (ORPHA:1934, occasional)
- PLA2G6: PLA2G6-related neurodegeneration, infantile-onset (ORPHA:35069, occasional); neurodegeneration with brain iron accumulation 2B (OMIM:610217)
- PNKP: microcephaly, seizures, and developmental delay (OMIM:613402, 12/12); Early infantile developmental and epileptic encephalopathy (ORPHA:1934, occasional)
- PNP: Purine nucleoside phosphorylase deficiency (ORPHA:760, occasional)
- POGZ: White-Sutton syndrome (ORPHA:468678, frequent); intellectual disability-microcephaly-strabismus-behavioral abnormalities syndrome (OMIM:616364, 4/25)
- PPP2R1A: Houge-Janssens syndrome type 2 (ORPHA:457284, occasional)
- PPP2R5C: Houge-Janssens syndrome 4 (OMIM:621185, 2/2)
- PRODH: hyperprolinemia type 1 (OMIM:239500)
- PTCH1: Monosomy 9q22.3 syndrome (ORPHA:77301, very frequent)
- PUF60: 8q24.3 microdeletion syndrome (ORPHA:508488, occasional)
- PUS7 (pseudouridine synthase 7): intellectual developmental disorder with abnormal behavior, microcephaly, and short stature (OMIM:618342, 1/3)
- RAB39B: intellectual developmental disorder, X-linked 72 (OMIM:300271)
- RAC1: intellectual developmental disorder, autosomal dominant 48 (OMIM:617751, 1/7)
- RAI1: Smith-Magenis syndrome (OMIM:182290, 49/66); Potocki-Lupski syndrome (OMIM:610883)
- RHOBTB2 (Rho related BTB domain containing 2): Early infantile developmental and epileptic encephalopathy (ORPHA:1934, occasional)
- RNU2-2: developmental and epileptic encephalopathy 119 (OMIM:621304, 5/7)
- RNU5B-1: neurodevelopmental disorder with seizures and joint laxity (OMIM:621302, 2/6)
- RUSC2: intellectual developmental disorder, autosomal recessive 61 (OMIM:617773, 1/3)
- SATB2: chromosome 2q32-q33 deletion syndrome (OMIM:612313)
- SCN1A: Lennox-Gastaut syndrome (ORPHA:2382, frequent); Epilepsy with myoclonic-atonic seizures (ORPHA:1942, frequent)
- SCN1B (sodium voltage-gated channel beta subunit 1): Early infantile developmental and epileptic encephalopathy (ORPHA:1934, occasional)
- SCN2A: Early infantile developmental and epileptic encephalopathy (ORPHA:1934, occasional)
- SETBP1: intellectual developmental disorder, autosomal dominant 29 (OMIM:616078, 1/6)
- SGSH: mucopolysaccharidosis type 3A (OMIM:252900)
- SHANK3: schizophrenia 15 (OMIM:613950, 1/4)
- SHOC2: Noonan syndrome-like disorder with loose anagen hair 1 (OMIM:607721, 14/32)
- SHROOM4: X-linked intellectual disability, Stocco Dos Santos type (ORPHA:85288, frequent)
- SIK1: Early infantile developmental and epileptic encephalopathy (ORPHA:1934, occasional)
- SIN3A: chromosome 15q24 deletion syndrome (OMIM:613406, 1/1)
- SLC1A4: Spastic tetraplegia-thin corpus callosum-progressive postnatal microcephaly syndrome (ORPHA:447997, occasional); spastic tetraplegia-thin corpus callosum-progressive postnatal microcephaly syndrome (OMIM:616657)
- SLC25A13 (solute carrier family 25 member 13): Citrullinemia type II (ORPHA:247585, occasional)
- SLC25A22: Early infantile developmental and epileptic encephalopathy (ORPHA:1934, occasional)
- SLC2A1 (solute carrier family 2 member 1): Epilepsy with myoclonic-atonic seizures (ORPHA:1942, frequent)
- SLC32A1: Early infantile developmental and epileptic encephalopathy (ORPHA:1934, occasional)
- SLC4A10: neurodevelopmental disorder with hypotonia and characteristic brain abnormalities (OMIM:620746, 1/5)
- SLC6A1: Epilepsy with myoclonic-atonic seizures (ORPHA:1942, frequent)
- SLC6A19 (solute carrier family 6 member 19): Hartnup disease (OMIM:234500, 1/1)
- SLC6A8: X-linked creatine transporter deficiency (ORPHA:52503, frequent)
- SLITRK2: intellectual developmental disorder, X-linked 111 (OMIM:301107, 2/8)
- SMAD4: Myhre syndrome (OMIM:139210, 2/12)
- SMARCA4: Coffin-Siris syndrome (ORPHA:1465, occasional)
- SMARCB1: Coffin-Siris syndrome (ORPHA:1465, occasional)
- SMARCC2: Coffin-Siris syndrome 8 (OMIM:618362, 10/15); Coffin-Siris syndrome (ORPHA:1465, occasional)
- SMARCD1: Coffin-Siris syndrome (ORPHA:1465, occasional)
- SMARCE1: Coffin-Siris syndrome (ORPHA:1465, occasional)
- SNRPN: Angelman syndrome due to imprinting defect in 15q11-q13 (ORPHA:411515, occasional)
- SOX11: Coffin-Siris syndrome (ORPHA:1465, occasional)
- SOX4: Coffin-Siris syndrome (ORPHA:1465, occasional)
- SPR: dopa-responsive dystonia due to sepiapterin reductase deficiency (OMIM:612716)
- SPRED1: Legius syndrome (ORPHA:137605, occasional)
- SPTBN1: developmental delay, impaired speech, and behavioral abnormalities (OMIM:619475, 2/29)
- STAG2: Xq25 microduplication syndrome (ORPHA:521258, frequent)
- STEEP1: intellectual developmental disorder, X-linked 107 (OMIM:301013, 1/6)
- STXBP1: STXBP1-related developmental and epileptic encephalopathy (ORPHA:599373, occasional)
- SYNGAP1 (synaptic Ras GTPase activating protein 1): Epilepsy with myoclonic-atonic seizures (ORPHA:1942, frequent)
- TAF6: Alazami-Yuan syndrome (OMIM:617126)
- TCF20 (transcription factor 20): developmental delay with variable intellectual impairment and behavioral abnormalities (OMIM:618430)
- THRB: Resistance to thyroid hormone due to a mutation in thyroid hormone receptor beta (ORPHA:566243, frequent)
- TMEM147: neurodevelopmental disorder with facial dysmorphism, absent language, and pseudo-pelger-huet anomaly (OMIM:620075, 6/22)
- TMEM222 (transmembrane protein 222): neurodevelopmental disorder with motor and speech delay and behavioral abnormalities (OMIM:619470, 2/17)
- TRAPPC9: intellectual developmental disorder, autosomal recessive 13 (OMIM:613192, 2/3)
- TRIM8: Early infantile developmental and epileptic encephalopathy (ORPHA:1934, occasional)
- TRIP12: Clark-Baraitser syndrome (OMIM:617752, 1/9)
- TSC1: Tuberous sclerosis complex (ORPHA:805, frequent)
- TSC2: Tuberous sclerosis complex (ORPHA:805, frequent)
- TSHR (thyroid stimulating hormone receptor): Familial gestational hyperthyroidism (ORPHA:99819, frequent); Familial hyperthyroidism due to mutations in TSH receptor (ORPHA:424, frequent); familial hyperthyroidism due to mutations in TSH receptor (OMIM:609152, 1/1)
- TTI1: neurodevelopmental disorder with microcephaly and movement abnormalities (OMIM:620445, 1/11)
- TTI2: intellectual developmental disorder, autosomal recessive 39 (OMIM:615541, 3/3); Severe intellectual disability-short stature-behavioral abnormalities-facial dysmorphism syndrome (ORPHA:391307, occasional)
- UBE3A: Angelman syndrome (OMIM:105830); Angelman syndrome due to maternal 15q11q13 deletion (ORPHA:98794, frequent); Angelman syndrome due to imprinting defect in 15q11-q13 (ORPHA:411515, occasional)
- UBE3C: neurodevelopmental disorder with absent speech and movement and behavioral abnormalities (OMIM:620270, 1/3)
- UBTF (upstream binding transcription factor): Childhood-onset motor and cognitive regression syndrome with extrapyramidal movement disorder (ORPHA:500180, occasional)
- UGGT1: Congenital disorder of glycosylation, type IICC (OMIM:621381, 3/3)
- UNC13A: intellectual developmental disorder with seizures and dysmorphic facies (OMIM:621457, 1/1); neurodevelopmental disorder with speech delay, movement abnormalities, and seizures (OMIM:621456, 1/1)
- UQCC2: mitochondrial complex III deficiency nuclear type 7 (OMIM:615824)
- VPS13A: Choreoacanthocytosis (ORPHA:2388, occasional)
- WBP4: NEURODEVELOPMENTAL DISORDER WITH HYPOTONIA, FEEDING DIFFICULTIES, FACIAL DYSMORPHISM, AND BRAIN ABNORMALITIES (OMIM:620852, 5/7)
- WDR62: microcephaly 2, primary, autosomal recessive, with or without cortical malformations (OMIM:604317, 2/9)
- YME1L1: optic atrophy 11 (OMIM:617302, 1/4)
- YWHAZ: Popov-Chang syndrome (OMIM:618428, 3/7)
- ZSWIM6: neurodevelopmental disorder with movement abnormalities, abnormal gait, and autistic features (OMIM:617865, 4/7)
